Transcription factor: ZNF8 (zinc finger protein 8)
Species: Homo sapiens
Database: ChEA3 tissue library, muscle
Content: genes co-expressed with the factor in samples of this tissue

Co-expressed genes (300):
ZNF382, ZNF431, LRRC57, ZNF713, ZNF347, ZNF445, ZNF793, ZNF426, ZNF660, FAM227A, ZBTB8B, PEX26, SMAD2, HELB, ZNF430, AGO3, SSBP2, ZNF506, ZNF101, ZNF675, CFAP221, ZNF562, ZKSCAN3, RP11-111M22.2, HINFP,
SPN, SFXN2, C2orf81, PXYLP1, SLC35E3, CDKL5, RNFT2, ZNF483, ZNF26, CA5A, ZNF200, ATP6V0A2, ZNF891, ZNF850, SCAI, NPFFR1, CRYBB2P1, BCAS4, TSPAN10, SHPRH, EPB41L4A, TSLIG3C, NOPCHAP1, ZNF665, ZFP14,
FAM221A, SSTR2, KIR3DX1, SLC27A5, ZNF493, MRPS17P1, RP11-124L9.2, SACK1F, CAPS, NANOG, DISP2, GPALPP1, CCDC30, CTCFL, MAGI2, NWD1, SLFN12L, LINC02898, LCLAT1, ZNF765, CNKSR3, LRRC74B, PAAF1, SPIRE2, DPY19L2P2,
RP11-307A17.2, PPP5D1P, UGT1A1, ZNF549, RPAP2, MCF2L2, XPNPEP3, PLPP2, RABGAP1L, NIBAN3, C12orf76, ZNF70, SLC4A8, MACROD2, ZNF611, ALG9, KIF6, RP5-1000K24.2, ZNF429, ZNF788P, CLEC2D, SFT2D2, ZNF440, HYKK, OR7D2,
ZBTB8A, ZNF674, RP11-47I22.4, CEP43, CYP4F8, PDE6A, ACBD7, DDHD1, WHAMMP3, OLA1P3, IKZF3, ALG11, ITK, MMS22L, ZNF557, CATSPERG, WDR31, RASEF, INTU, RAD51D, KIAA1328, CHST6, GALR1, ANKLE1, ADGRF1,
MARVELD3, SEC14L6, SCART1, PLEKHA1, ZNF714, RBM28, SPATA6L, RP11-169L17.3, FSIP2, C4BPB, TYW5, ATXN3, CYP3A5, PLEKHD1, ZNF225, ZNF780A, ATP9B, C2CD3, WTIP, TCF23, ZDHHC15, RP1-76C18.1, SLC14A2, GYG2P1, ADAMTSL3,
CA5B, PDE12, SHC4, TCAF2, TRMT9B, STK33, FAM228B, AACS, RILPL2, RP11-10O17.1, AC008072.1, CHST12, MTRFR, ERVW-1, MORN3, RPS6KA5, SLC6A20, RDH16, ZNF519, KLRD1, ZNF527, CCDC125, HTRA4, EYS, ZNF37A,
PCDHA4, HSD17B2, CSPG4P12, ODF2L, ZBTB37, C2orf92, ZNF470, POU5F2, FRRS1L, GSTO2, CATSPER2, SPEF2, LY9, FRK, FGF13, HCAR1, OPHN1, RP11-455G16.1, NCMAP, ZNF490, GLB1L3, TPH2, EFCAB3, IDO2, TEX9,
ADH4, ZNF587, CLN5, MYO15A, AL023806.1, KYNU, RP11-74M13.4, TMEM236, TMEM192, FAM241A, WDPCP, GFI1B, SIGLEC10, VPS13B, ZFP82, NAPG, LRIG2, SH2D3A, UNC80, SCLY, ZNF480, FBXL20, GTF2IP7, ZC3H12D, B4GALNT2,
RP11-586D19.1, MTO1, EFHC1, CFAP74, ZNF37BP, ABCB9, AP3B2, WDR93, XRCC2, AC073065.3, CDC20B, USP8, CCDC122, ZNF529, EPPIN, FOXL2NB, ZNF124, KIAA2012, FBXO27, SPIB, LRRTM4, ACSM2A, ZNF471, USP49, RP11-386I23.1,
ASB3, CYB5R5, CFAP69, CTD-2554C21.2, GFOD2, ZNF670-ZNF695, SULT1B1, RP11-536C10.3, RP5-1063M23.3, SLC22A25, CTB-134H23.3, ADGRV1, GK5, ORC4, TIGD1, RP11-9J18.1, PEAK1, BCL2L14, PRDM5, YWHAQP5, MPLKIP, DNAAF1, MGAT4C, ZBTB25, ZSCAN30,
KPNA5, ZNF826P, HAMP, ANXA13, HLA-DQA1, SPP2, PUS7L, ACSBG1, ZC3H14, ACOT11, SZT2, METTL8, ALPK1, ZNF766, REL, GPR82, CCR4, ZNF814, HTN3, MTCO1P25, PRDM7, LYPD5, NLRP12, SIGLEC8, KCNV1
